Factor: pan (pangolin)
Species: Drosophila melanogaster
Database: GTRD 18.06
Method: at least one ChIP-seq meta-cluster of the factor in the promoter, -1000 to +100 bp from the transcription start site

Bound genes (105):
Ank2, armi, Art3, asRNA:CR44293, asRNA:CR45714, asRNA:CR45804, Atet, ATPsynCF6, ATPsyngamma, Blos2, CAP, capu, CG10194, CG10479, CG10527, CG1236, CG13893, CG15822, CG1607, CG17646, CG17726, CG18094, CG18135, CG18428, CG1888,
CG2100, CG2201, CG31076, CG31809, CG32115, CG32547, CG3638, CG4020, CG4408, CG4658, CG5846, CG6321, CG7044, CG7289, CG7394, CG7458, CG8419, CG9147, CG9338, CG9747, CrebA, CREG, Cyp6a2, deltaCOP, drn,
eIF4EHP, eIF5B, FBgn0265180, FBgn0265191, Fbw5, hid, IFT46, jigr1, l(3)neo38, lncRNA:CR43301, lncRNA:CR44276, lncRNA:CR44620, lncRNA:CR45811, lncRNA:CR45911, Mcad, melt, MESR3, milt, mmy, Mnr, Moe, mRpS10, msi, Mur2B, Nagk,
nkd, nop5, nord, Nt5b, PCB, Pgant9, ph-p, Pino, prage, rdog, rdx, Rgl, RhoGAP16F, RhoGAP18B, Sema1a, Sfxn1-3, shep, Shrm, SLC5A11, Sox100B, spi, Src64B, Tbc1d22, Thor, Tl,
TRAM, Treh, trio, tRNA:Asp-GTC-1-4, wech
